# GTF3C2

Organism: Homo sapiens
Source: Harmonizome dataset ENCODE Transcription Factor Targets
Set type: transcription factor
Association: target gene-transcription factor associations by binding of transcription factor near transcription start site of gene
Measurement: transcription factor DNA-binding by ChIP-seq

general transcription factor IIIC, polypeptide 2, beta 110kDa.  (NCBI Entrez Gene Database, 2976)

Genes (1441):
ABCA2, ABCB8, ABCC1, ABCG1, ABHD17B, ABHD3, ABRAXAS1, ABRAXAS2, ABT1, ACACA, ACAD10, ACADM, ACOT8, ACOT9, ACOX1, ACSS2, ACTL6A, ACTR1B, ACTR2, ADAMTSL5, ADAT2, ADAT3, ADCY3, ADH5, ADRM1,
ADSL, AFDN, AFDN-DT, AFMID, AGBL5, AGK, AGRN, AGTPBP1, AGTRAP, AIFM3, AIMP2, AKIRIN2, ALAD, ALDH16A1, ALDH7A1, ALDH9A1, ALG5, ALKBH1, ALMS1, ALOXE3, AMACR, AMZ2P1, ANAPC16, ANG, ANKIB1,
ANKRD12, ANP32E, ANXA2R, ANXA4, AOPEP, AP2A2, AP3B1, AP3M2, AP3S2, AP4M1, AP5M1, APAF1, APBA3, API5, APPBP2, AQP11, AQR, ARFGEF2, ARHGEF12, ARID2, ARID3A, ARMC7, ARNT, ARPC3, ARRDC2,
ARSD, ARSK, ASB16-AS1, ASB8, ASCC1, ASF1B, ASH1L, ASPM, ATF1, ATF6, ATG101, ATG14, ATG3, ATL3, ATP11A, ATP5IF1, ATP5MC1, ATP5MF, ATP5MF-PTCD1, ATP5MG, ATP5PD, ATP6V0E2, ATP6V1E1, ATP7A, AURKAIP1,
B3GAT3, B3GNT1, BAG3, BBLN, BBOF1, BCAS3, BCAS4, BCDIN3D, BDNF-AS, BKGD, BLTP2, BLVRB, BMPR1A, BORCS5, BORCS7, BORCS7-ASMT, BPNT1, BRAP, BRAT1, BRI3BP, BTG2, BUD23, C10orf90, C11orf24, C11ORF48,
C14orf93, C15orf40, C17orf75, C19orf25, C19orf44, C22orf46P, C2orf42, C4BPB, C4orf46, C5orf22, C8G, C8orf76, C9orf40, C9orf72, C9orf85, CA14, CAB39L, CABLES2, CACNA2D4, CALR3, CAND2, CAPG, CARD11, CARD6, CARD8,
CARD8-AS1, CASP10, CATSPERD, CATSPERZ, CBX1, CCDC107, CCDC117, CCDC126, CCDC14, CCDC163, CCDC18, CCDC180, CCDC32, CCDC43, CCDC57, CCDC78, CCNE1, CCNT1, CCPG1, CCT3, CCT4, CDC20, CDC42, CDC50A, CDC73,
CDCA4, CDK5, CDK5RAP3, CDT1, CENPH, CENPL, CENPN, CENPS, CENPS-CORT, CEP120, CEP164, CEP19, CEP295, CEP78, CEP89, CFAP418, CFD, CGAS, CGB2, CHD7, CHEK2, CHLSN, CHMP6, CHTOP, CIB2,
CIP2A, CISD2, CKS1B, CLASP2, CLCC1, CLDN12, CLDN16, CLDN7, CLEC16A, CLN3, CLN6, CLPP, CMBL, CMC2, CMPK1, CMTM3, CNNM3, CNST, COA4, COG5, COG7, COPB2, COPS4, COPS5, COQ3,
COQ5, COQ6, COQ8B, COX15, COX19, COX20, COX5A, COX7B, CPLANE1, CPNE8, CPSF4, CREBZF, CRK, CRKL, CRLF3, CRTAP, CRYZ, CSDE1, CSE1L, CSF2RA, CSKMT, CSPP1, CSRNP1, CTC1, CTDSPL2,
CTF1, CTH, CTPS1, CTR9, CTSS, CTTN, CTTNBP2NL, CUTC, CXADR, DAGLB, DARS2, DBR1, DCAKD, DCP2, DDA1, DDB2, DDHD2, DDX17, DDX39A, DECR1, DECR2, DEDD, DEK, DENND3, DENND4A,
DENND6A, DEPDC7, DEXI, DGCR8, DHTKD1, DHX15, DHX29, DHX30, DIDO1, DIPK1B, DLG2, DMAC2, DMC1, DMXL1, DNAAF4-CCPG1, DNAJA3, DNAJB6, DNAJC30, DNASE2, DNM1L, DOCK6, DOT1L, DPP8, DPP9, DRAM1,
DRC10, DRC7, DROSHA, DTL, DUS4L, DUSP10, DYM, DYNC2I1, DYNC2I2, DYNLL1, DYNLRB1, DZIP3, E4F1, EAPP, ECI1, ECPAS, ECSIT, EEF2, EEF2K, EEIG1, EFCAB11, EFEMP2, EHD2, EI24, EID2B,
EIF2B1, EIF3L, EIF3M, EIF4B, EIF5A, ELAC2, ELAVL1, ELK3, ELOF1, ELP4, EMC10, EMC4, EMG1, ENGASE, ENSA, ENTPD5, EP400, EPHB4, ERAP2, ERCC1, ERCC3, ERH, ERI2, ERP29, ESCO1,
ETFA, ETFDH, EWSAT1, EXD2, EXOC5, EXOSC3, EXOSC8, EYA3, EZH2, FAABTP, FAAP24, FAM161B, FAM168B, FAM219B, FAM220A, FAM53B, FAM53C, FAM78A, FAM8A1, FANCA, FANK1, FARS2, FASTKD4, FASTKD5, FBXO43,
FBXO45, FBXW5, FBXW9, FCGR2A, FEM1A, FERMT2, FGD6, FHIP1B, FKBP15, FKBPL, FLCN, FLII, FLJ30679, FLNB, FLVCR1, FLVCR1-DT, FLVCR2, FMC1, FN3KRP, FNBP4, FOCAD, FOSB, FOXK2, FOXM1, FRAT2,
FRMD8, FRRS1, FSTL1, FUBP1, FUT8, FXR2, FYTTD1, GAB1, GABARAPL1, GABPB2, GADD45B, GADD45GIP1, GAL, GAMT, GAN, GANC, GARIN5A, GARS1, GART, GAS2L1, GAS2L3, GATAD2B, GBA1LP, GCHFR, GEMIN2,
GGA1, GID8, GINS2, GINS4, GIPR, GLB1, GLDC, GLIPR1L2, GLTPD2, GLYCTK, GMFB, GNB1, GNG7, GNPTAB, GOLM2, GON4L, GORAB, GPATCH2, GPATCH4, GPCPD1, GPSM2, GPX4, GPX8, GRSF1, GSDMC,
GSR, GSTA4, GTF2E2, GTF2H3, GTF2H5, GTF2I, GTF3C2, GTPBP2, GTPBP3, GUSB, GXYLT1, H2AC11, H2AC17, H2AC25, H2AC4, H2AC6, H2AC8, H2AZ2, H2BC10, H2BC11, H2BC17, H2BC26, H2BC8, H3C2, H4C8,
HAGHL, HAX1, HBS1L, HCG11, HCK, HDGFL3, HDHD3, HEATR1, HEATR3, HEATR6, HECTD1, HELB, HELLS, HELZ2, HES4, HES7, HEXD, HEXIM1, HIPK3, HIRA, HIVEP1, HJV, HKDC1, HLA-E, HLCS,
HMGN2, HMGN4, HMMR, HMOX1, HMOX2, HNRNPD, HNRNPLL, HNRNPUL2, HNRNPUL2-BSCL2, HOMEZ, HOOK1, HPD, HPS1, HPS6, HSCB, HSD17B11, HSF2BP, HSPA6, HSPB1, HSPB7, HTATSF1, HTR3D, HYAL2, ICMT, IER2,
IER5, IFI16, IFI30, IFT22, IFT38, IKBIP, IL18, IL1RAP, ILF2, IMMP1L, IMMT, IMP3, INTS5, INTS7, IQCE, IRAK4, ISYNA1, ITFG1, ITFG2, ITGA10, ITPKC, JADE2, JAGN1, JMJD6, KANSL2,
KARS1, KCNC3, KCTD19, KCTD2, KDELR2, KDM4B, KDSR, KGD4, KIAA0513, KIAA0586, KIF11, KIF18B, KIF2C, KISS1R, KLF2, KLHDC4, KLHL12, KLHL17, KLHL5, KLHL8, KMO, KMT5A, KNL1, KPNA6, KPNA7,
KRIT1, KTN1, KTN1-AS1, KXD1, KYAT1, L3MBTL1, LAMTOR4, LAPTM4B, LARP4, LARS1, LARS2, LASP1, LATS2, LCMT1, LDLRAP1, LGR4, LIMS1, LIN7C, LINC00324, LINC00339, LINC01011, LINC01816, LINC02716, LINC02902, LINC02908,
LIPH, LOC100270746, LOC100499484, LOC100506713, LOC100506804, LOC100507053, LOC100507373, LOC100507501, LOC153684, LOC220729, LOC440600, LOC440700, LOC643770, LOC644656, LOC647323, LOC648691, LOC648987, LOC81691, LOH12CR2, LONP1, LPAR2, LRR1, LRRC36, LRRC58, LRRC8A,
LRTOMT, LSM14B, LTA4H, LTO1, LUC7L2, LYRM4, LZIC, MAB21L3, MACROD1, MAD2L1BP, MADCAM1, MAFK, MAGT1, MANBAL, MAP2K1, MAP2K5, MAP4, MAPK1, MAPK6, MAPKAPK5, MAPKAPK5-AS1, MAPRE2, MARF1, MASP2, MBLAC1,
MBTPS2, MCM4, MCM6, MCM7, MDM2, MDM4, MED17, MED18, MED19, MED25, MED30, MEIOB, MELTF, METTL16, METTL21A, METTL22, METTL23, METTL26, METTL3, METTL5, MICU2, MIEF2, MIGA2, MINDY1, MIPOL1,
MIR1293, MIR17HG, MIR181A2HG, MIR200C, MIR3619, MIR3928, MIR4521, MIR4522, MIR4734, MIR4738, MIR484, MIR632, MIR659, MIR663A, MIR760, MIR92B, MISP, MLKL, MLLT1, MLLT10P1, MLLT6, MMACHC, MON2, MORC3, MORF4L1,
MORN1, MOSPD3, MPV17L2, MRAS, MRGBP, MROH8, MRPL13, MRPL15, MRPL35, MRPL39, MRPL40, MRPL45P2, MRPL48, MRPL54, MRPS27, MRRF, MT1E, MTAP, MTARC1, MTBP, MTFP1, MTHFD2, MTHFSD, MTOR, MTPAP,
MTREX, MTRFR, MTTP, MUC1, MUS81, MVB12A, MXD4, MYADM, MYDGF, MYH9, MYNN, MYO10, MYO6, MYOF, N4BP2L2, NAA25, NACC1, NAE1, NANS, NAXE, NBEAL1, NBEAL2, NBR1, NCAM2, NCAPH,
NCBP1, NCLN, NCOA3, NCOA5, NCOA7, NDE1, NDFIP1, NDUFA1, NDUFAB1, NDUFB11, NDUFB6, NDUFB9, NDUFC2, NDUFC2-KCTD14, NDUFS5, NDUFS7, NDUFV3, NECTIN2, NEDD4, NEK2, NEK7, NELFCD, NEMF, NEU1, NICN1,
NIF3L1, NIPA1, NIPA2, NIPSNAP3B, NME1, NME1-NME2, NMNAT1, NMNAT3, NMRAL1, NMRAL2P, NMRK1, NMT1, NOA1, NOC2L, NOCT, NOL10, NOL4L, NOM1, NOPCHAP1, NPLOC4, NPRL3, NQO1, NR2C2AP, NRBP1, NRF1,
NRG4, NSL1, NUCKS1, NUDCD2, NUDT14, NUDT15, NUDT3, NUDT9, NUF2, NUMA1, NUP42, NUP50, NUP85, NUSAP1, OGDH, OGFOD3, OIP5, OLR1, OPN3, ORC5, OSBPL10, OSTF1, OXSR1, PAAF1, PAM16,
PAN2, PANK3, PAQR9, PARN, PARP2, PARPBP, PATJ, PAXBP1-AS1, PAXIP1, PAXX, PCBD2, PCCB, PCED1B, PCF11, PCNA-AS1, PCNX4, PDCD10, PDCD2L, PDCD6, PDCL, PDCL3, PDPK1, PER1, PEX3, PEX6,
PFAS, PFKFB2, PFKFB4, PGLS, PHACTR4, PHB2, PHETA1, PHF11, PHKB, PIDD1, PIGN, PIGU, PIGX, PIGY, PIH1D1, PIK3CA, PIM3, PIP5K1A, PIP5K1C, PITPNA, PKN2, PKN3, PLA2G12A, PLA2G4A, PLBD2,
PLD1, PLEKHG2, PLEKHJ1, PLIN4, PLK2, PLK4, PLLP, PLRG1, PMM1, PMS2, PMS2P4, PMVK, PNN, POFUT3, POLA1, POLD4, POLG, POLH, POLI, POLM, POLR1B, POLR2A, POLR2B, POLR3E, POMK,
POP7, PORCN, PPAN, PPAN-P2RY11, PPIL3, PPP1R13B, PPP1R15A, PPP1R37, PPP1R3E, PPP2R2A, PPP2R3C, PPP6R3, PRAME, PRC1, PRKDC, PRMT1, PRMT5, PRORP, PRORSD1P, PRRC2C, PRRG4, PRUNE1, PRXL2C, PSMA3, PSMB2,
PSMB3, PSMC3, PSMD5, PSMD7, PSMD9, PSMG1, PSPC1, PTCD1, PTCD2, PTGES2, PTGES3, PTPRB, PTPRH, PTRH2, PUS7L, PWP2, PYROXD1, R3HDM1, RAB11A, RAB11B, RAB13, RAB2A, RAB33B, RAB34, RAB35,
RAB3D, RAB3GAP2, RABEPK, RABGEF1, RAC1, RAD50, RAD51, RAET1E, RANBP1, RASSF3, RASSF8, RAVER2, RBBP5, RBIS, RBM10, RBM15, RBM17, RBM18, RBM3, RBM4B, RBM5, RBMS2, RBMS3, RCC1, RCN1,
RCOR3, RDH12, RELCH, REPS1, RER1, REXO4, RFC5, RFX1, RGMB, RGS5, RHBDF1, RHBDL1, RHEB, RHNO1, RHOD, RHOF, RHOT1, RIF1, RIGI, RIN2, RIOX1, RMRP, RNASE4, RNASE7, RNASEH1,
RNASEK, RNASEK-C17orf49, RNF113A, RNF114, RNF125, RNF168, RNF185, RNF187, RNF207, RNF38, RNU11, RNU6ATAC, RPA1, RPA3, RPGR, RPL19, RPL23A, RPL32, RPL32P3, RPL35A, RPL36, RPL37A, RPL39, RPL39L, RPL41,
RPL6, RPLP0, RPLP1, RPN2, RPP25, RPPH1, RPRD2, RPS12, RPS14, RPS24, RPS29, RPS6, RPS6KB1, RPS8, RRAGB, RRN3, RRP1B, RSBN1L, RSL1D1, RSRC1, RTF1, RUBCN, RWDD2B, S100A13, S100A4,
SAC3D1, SACM1L, SAMD11, SAP30, SAP30L, SAR1A, SARAF, SAT1, SBDS, SBDSP1, SBNO2, SCAF11, SCAMP4, SCCPDH, SCFD1, SCMH1, SDF2L1, SDHAF3, SDHAF4, SDHAP1, SDHAP2, SDHAP3, SDHD, SEC13, SEC22B,
SEC61G, SEC63, SELENOK, SEM1, SEMA3C, SEPTIN7P9, SERAC1, SERINC3, SERPINI1, SESTD1, SETD7, SETDB2, SF1, SF3A2, SFPQ, SH2B1, SH3PXD2B, SHBG, SHC1, SHF, SKIC3, SLC11A2, SLC16A5, SLC17A5, SLC19A2,
SLC1A3, SLC25A16, SLC25A19, SLC25A20, SLC25A30, SLC25A38, SLC25A39, SLC25A44, SLC25A53, SLC27A4, SLC29A2, SLC30A6, SLC31A1, SLC35A5, SLC35F2, SLC36A4, SLC38A10, SLC39A13, SLC39A9, SLC3A2, SLC4A2, SLC61A1, SLC67A2, SLC7A2, SLC9A8,
SLIRP, SLIRP-OT1, SLK, SLPI, SMAGP, SMARCC1, SMARCC2, SMARCD2, SMCO4, SMG8, SMIM13, SMIM20, SMNDC1, SMU1, SMYD4, SNAPC1, SNAR-B1, SNAR-B2, SNAR-G2, SNHG1, SNHG3, SNHG32, SNHG6, SNORA14B, SNORA50C,
SNORA57, SNORA7A, SNORD101, SNORD104, SNORD105, SNORD25, SNORD26, SNORD27, SNORD42B, SNORD46, SNORD48, SNORD55, SNRPA1, SNRPD1, SNRPG, SNU13, SNUPN, SNW1, SNX15, SNX16, SNX29, SNX3, SON, SPAG9, SPATA17,
SPATS2, SPC24, SPDEF, SPEF2, SPEN, SPEN-AS1, SPOCD1, SPPL2A, SPRED2, SRCIN1, SRD5A3, SRI, SRSF3, SRSF9, SS18L2, ST6GALNAC4, STAG1, STAG3L4, STAT2, STING1, STMP1, STRADA, STRN3, STX10, SUOX,
SUPV3L1, SYCP2L, SYNJ1, SYT11, TACC2, TADA1, TADA2A, TAF1C, TAF1D, TAF2, TARS2, TATDN1, TATDN3, TAX1BP1, TBC1D12, TBC1D32, TCEA1, TCF3, TCOF1, TCP11L1, TDP1, TEN1, TEN1-CDK3, TENT2, TEP1,
TERC, TERF1, TERF2, TERF2IP, TEX9, TFB2M, TGFB1, THEMIS2, THOC2, THSD1P1, THUMPD3, TIA1, TICRR, TIMM17A, TIMM8A, TIMM8B, TIMM9, TK1, TLE2, TM4SF1, TMC5, TMC8, TMED5, TMEM116, TMEM126B,
TMEM161A, TMEM167B, TMEM209, TMEM214, TMEM248, TMEM259, TMEM37, TMEM63A, TMEM67, TMEM69, TMEM87A, TMPO, TMPPE, TMPRSS3, TMUB2, TMX2, TMX2-CTNND1, TNFRSF10A, TNFRSF10A-DT, TOM1, TOMM20, TOP6BL, TOR1A, TOR1AIP2, TOR1B,
TPCN1, TPCN2, TPK1, TPM4, TPP2, TRABD, TRABD2A, TRAM2, TRAPPC14, TRIM25, TRIM44, TRIM58, TRIP11, TRIQK, TRMO, TRMT1, TRMT10A, TRMT2A, TRPM7, TSACC, TSPAN8, TSTD2, TTC19, TTC9C, TTI2,
TTLL1, TUBA1B, TUBD1, TXNDC11, TYW1, TYW1B, TYW3, UBAP1, UBE2D2, UBE2D3, UBE2L3, UBE2Q1, UBE2Q2P1, UBE2V1, UBE2V2, UBE2W, UBOX5, UBR5, UBXN8, UFC1, UIMC1, UMPS, UNC5B, UNC93B1, UNK,
UPP1, UQCC1, UQCC3, UQCR11, USP13, USP31, USP42, USP45, USP47, USP48, UTP23, UTP25, UTP6, UVRAG, UXT, VAT1, VEZT, VHL, VKORC1L1, VMO1, VMP1, VPS11, VPS33A, VPS53, VPS72,
VSTM2L, VTI1A, VTRNA1-1, VTRNA1-2, VTRNA1-3, VTRNA2-1, WAC, WASF2, WASHC4, WBP2, WBP4, WDR31, WDR43, WDR53, WDR59, WDR74, WDR76, WDR82, WDR89, WIPF2, WSB1, XBP1, XK, XPO5, XPO6,
XPOT, XRCC2, XRCC3, YAP1, YARS2, YDJC, YIF1B, YLPM1, YOD1, YWHAE, YWHAG, ZBED11, ZBED5, ZBTB26, ZBTB3, ZBTB35, ZBTB4, ZBTB5, ZBTB6, ZC3H14, ZC3H6, ZC3HAV1, ZDHHC6, ZDHHC7, ZFAND1,
ZFAND6, ZFAT, ZFHX2, ZFP82, ZFYVE21, ZKSCAN3, ZMYM1, ZMYM4, ZNF121, ZNF143, ZNF174, ZNF184, ZNF207, ZNF3, ZNF341, ZNF346, ZNF410, ZNF500, ZNF559, ZNF559-ZNF177, ZNF564, ZNF582, ZNF589, ZNF638, ZNF70,
ZNF746, ZNF764, ZNF775, ZNF789, ZNF815P, ZNF839, ZNF860, ZNF93, ZNRF2P1, ZP3, ZRANB3, ZSCAN25, ZSCAN32, ZSWIM3, ZSWIM7, ZYG11A

Link: http://www.ncbi.nlm.nih.gov/gene/2976
